GO term: transcription export complex
Species: Bos taurus
Database: Gene Ontology annotations
Description: The transcription export (TREX) complex couples transcription elongation by RNA polymerase II to mRNA export. The complex associates with the polymerase and travels with it along the length of the transcribed gene. TREX is composed of the THO transcription elongation complex as well as other proteins that couple THO to mRNA export proteins. The TREX complex is known to be found in a wide range of eukaryotes, including S. cerevisiae and metazoans.
Identifier: GO:0000346
Synonyms: TREX complex
Parent terms: is a nuclear protein-containing complex
Child terms with annotated genes: THO complex part of transcription export complex (7)
Aspect: cellular component
Evidence codes: IEA electronic annotation; ISS sequence or structural similarity

Genes annotated directly (1):
- NXF1 (nuclear RNA export factor 1): colocalizes with, ISS

Genes annotated directly: part of, IEA (6):
DDX39B SARNP THOC2 THOC3 THOC5 THOC6

Further genes annotated to more specific terms (3):
LOC101907835, THOC1, THOC7
